Organism: Xenopus laevis
Source: Alliance of Genome Resources disease annotations
Evidence codes: IEA electronic annotation

Associated genes (2):
- apoa1.L (apolipoprotein A-I L homeolog): implicated via orthology, IEA based on APOA1 (Hsa)
- apoa1.S (apolipoprotein A-I S homeolog): implicated via orthology, IEA based on APOA1 (Hsa)

Disease: primary hypoalphalipoproteinemia 2
A hypolipoproteinemia that is characterized by dysfunctional apoA-I production, resulting in undetectable levels of apoA-I in serum and in markedly low levels of serum high density lipoprotein cholesterol, is generally an autosomal recessive disorder associated with extensive atherosclerosis, xanthomas, and corneal opacities, and that has material basis in homozygous, compound heterozygous, or heterozygous mutation in the APOA1 gene on chromosome 11q23.
Identifier: DOID:0080958
Synonyms: APOA1 Deficiency; APOA1-RELATED CONDITION; apolipoprotein A-I deficiency; CORNEAL CLOUDING DUE TO APOLIPOPROTEIN A-I DEFICIENCY; deficiency of apolipoprotein A-I
Parent terms: is a apolipoprotein C-III deficiency; is a Hypoalphalipoproteinemias
